Organism: Caenorhabditis elegans
Source: Gene Ontology annotations
Aspect: cellular component
Evidence codes: EXP inferred from experiment; IBA biological aspect of ancestor; IDA direct assay; IEA electronic annotation; ISS sequence or structural similarity

Genes annotated directly (32):
- apl-1 (Amyloid-beta-like protein): located in, EXP PMID:20862215; IEA
- apt-9 (ADP-ribosylation factor-binding protein GGA1): located in, IEA
- cup-2 (Derlin-1): located in, IDA PMID:21722281
- ddl-2 (WASH complex subunit homolog 1): is active in, IBA | located in, IEA
- eea-1 (FYVE-type domain-containing protein): is active in, IBA | located in, IDA PMID:15936276
- emc-5 (Membrane magnesium transporter): located in, IEA
- hgrs-1 (Hepatocyte growth factor-regulated tyrosine kinase substrate): is active in, IBA | located in, IDA PMID:17581863; IDA PMID:21193406
- hmt-1 (Heavy metal tolerance factor 1): located in, IDA PMID:31053883; IEA
- mom-5 (Protein mom-5): located in, EXP PMID:15620652; EXP PMID:24401370; IEA
- plr-1 (putative E3 ubiquitin-protein ligase plr-1): located in, IDA PMID:24401370; EXP PMID:25448694; IEA
- rab-10 (Ras-related protein Rab-10): located in, IDA PMID:16394106
- rab-14 (Ras-related protein Rab-14): is active in, IBA | located in, IDA PMID:20921409
- rab-35 (Ras-related protein Rab-35): located in, IDA PMID:18354496
- rab-5 (small monomeric GTPase): is active in, IBA | located in, IDA PMID:16394106; IEA
- rme-6 (Receptor-mediated endocytosis protein 6): located in, IDA PMID:15895077
- rme-8 (J domain-containing protein): located in, IDA PMID:16179350; IDA PMID:19763082
- sand-1 (Vacuolar fusion protein MON1 homolog): located in, IDA PMID:20434987
- sdpn-1 (SH3 domain-containing protein): located in, IDA PMID:27630264
- snx-1 (PX domain-containing protein): located in, IDA PMID:19763082; IEA
- snx-17 (PX domain-containing protein;Sorting nexin-17 homolog): is active in, IBA | located in, ISS; IEA
- snx-6 (PX domain-containing protein;Sorting nexin/Vps5-like C-terminal domain-containing protein): located in, IEA
- sorf-1 (Suppressor of organelle fusion 1): located in, IDA PMID:26783301; IEA
- sorf-2 (Suppressor of organelle fusion 2): is active in, IBA | located in, IDA PMID:26783301; IEA
- spe-39 (Spermatogenesis-defective protein 39): located in, ISS; IEA
- stam-1 (Signal transducing adapter molecule 1): located in, IDA PMID:17581863; IDA PMID:21193406
- tat-1 (Phospholipid-transporting ATPase tat-1): located in, IDA PMID:18939953
- tbc-8 (Rab GTPase-activating protein tbc-8): located in, IDA PMID:22654674; IEA
- usp-50 (ubiquitinyl hydrolase 1): located in, ISS PMID:26596346
- vps-18 (Vacuolar protein sorting-associated protein 18 homolog): located in, ISS; IEA
- vps-33.1 (Vacuolar protein sorting-associated protein 33A): located in, EXP PMID:27558849; IEA
- vps-33.2 (Vacuolar protein sorting-associated protein 33B): located in, EXP PMID:25273556; EXP PMID:27558849; IEA
- ZK632.12 (uncharacterized protein): is active in, IBA | located in, IEA

Genes annotated directly: is active in, IBA (10):
snx-13, rme-1, tbc-16, vha-16, snx-27, F33E11.3, sac-2, C56E6.2, wdfy-2, rab-21

Further genes annotated to more specific terms (18):
chat-1, lst-2, tsp-12, snx-3, aka-1, cnt-1, vps-8, vps-16, ocrl-1, mon-2, vps-41, marc-4, F41H10.4, ehbp-1, vps-11, mig-14, marc-5, tsp-14

GO term: early endosome
A membrane-bounded organelle that receives incoming material from primary endocytic vesicles that have been generated by clathrin-dependent and clathrin-independent endocytosis; vesicles fuse with the early endosome to deliver cargo for sorting into recycling or degradation pathways.
Identifier: GO:0005769
Parent terms: is a endosome
Child terms with annotated genes: early endosome membrane (27); early endosome lumen (2); postsynaptic early endosome (1)
